Organism: Drosophila melanogaster
Source: FlyBase phenotype annotations (phenotypic class, or the anatomical structure affected)

Genes whose perturbation gives this phenotype (2):
- CG12395 (uncharacterized protein): Spef1a<1> PMID:40492112
- CG13032 (uncharacterized protein): Ccdc13<1> (absent) PMID:40492112

Phenotype: axonemal central pair
